Organism: Homo sapiens
Source: Human Phenotype Ontology gene annotations

Genes with this phenotype in their diseases (1):
- MTTP (microsomal triglyceride transfer protein): Abetalipoproteinemia (ORPHA:14, occasional)

Phenotype: Decreased erythrocyte sedimentation rate
A reduced erythrocyte sedimentation rate (ESR). The ESR is a test that measures the distance that erythrocytes have fallen after one hour in a vertical column of anticoagulated blood under the influence of gravity. The ESR is a nonspecific finding. A decreased ESR may be seen in polycythemia or in certain blood diseases in which red blood cells have an irregular or smaller shape that causes slower settling.
Identifier: HP:0025022
Synonyms: Decreased ESR; Low ESR
Parent terms: is a Abnormal erythrocyte sedimentation rate
